Organism: Homo sapiens
Source: miEAA, miRTarBase mature

microRNAs (46):
hsa-miR-1224-3p hsa-miR-124-3p hsa-miR-1270 hsa-miR-146a-5p hsa-miR-146b-5p hsa-miR-1827 hsa-miR-185-5p hsa-miR-197-3p hsa-miR-27a-5p hsa-miR-28-5p hsa-miR-3127-3p hsa-miR-3139 hsa-miR-3160-3p hsa-miR-3664-3p hsa-miR-3929 hsa-miR-4306 hsa-miR-4433a-3p hsa-miR-4478 hsa-miR-4531 hsa-miR-4644 hsa-miR-4649-3p hsa-miR-4663 hsa-miR-4722-5p hsa-miR-4768-3p hsa-miR-485-5p
hsa-miR-5192 hsa-miR-610 hsa-miR-620 hsa-miR-665 hsa-miR-6734-3p hsa-miR-6746-5p hsa-miR-6756-3p hsa-miR-6758-5p hsa-miR-6771-5p hsa-miR-6808-5p hsa-miR-6826-3p hsa-miR-6856-5p hsa-miR-6884-5p hsa-miR-6893-5p hsa-miR-708-5p hsa-miR-7153-5p hsa-miR-7160-5p hsa-miR-8064 hsa-miR-8485 hsa-miR-9-5p hsa-miR-940

microRNA set: UMPS
